Organism: Arabidopsis thaliana
Source: Gene Ontology annotations
Aspect: molecular function
Evidence codes: IBA biological aspect of ancestor

Genes annotated directly (1):
- SRD2 (snRNA activating complex family protein): enables, IBA

GO term: bent DNA binding
Binding to DNA in a bent conformation.
Identifier: GO:0003681
Parent terms: is a DNA binding
